Organism: Homo sapiens
Source: miEAA, miRWalk GO mature

microRNAs (54):
- hsa-miR-1-3p
- hsa-miR-16-5p
- hsa-miR-652-3p
- hsa-miR-21-5p
- hsa-miR-19b-3p
- hsa-miR-505-5p
- hsa-miR-320a-3p
- hsa-miR-92a-3p
- hsa-let-7d
- hsa-miR-154-5p
- hsa-miR-222-3p
- hsa-miR-335-5p
- hsa-miR-30a-5p
- hsa-miR-148b-3p
- hsa-miR-374a-5p
- hsa-miR-124-3p
- hsa-miR-30d-5p
- hsa-miR-24-3p
- hsa-miR-221-3p
- hsa-miR-93-5p
- hsa-miR-103a-3p
- hsa-miR-671-5p
- hsa-miR-98-5p
- hsa-miR-130a-3p
- hsa-miR-7-5p
- hsa-miR-125b-5p
- hsa-let-7e-5p
- hsa-miR-26b-5p
- hsa-miR-141-3p
- hsa-let-7a-5p
- hsa-miR-145-5p
- hsa-miR-877-3p
- hsa-miR-769-5p
- hsa-miR-505-3p
- hsa-miR-484
- hsa-miR-186-5p
- hsa-miR-215-5p
- hsa-miR-107
- hsa-miR-455-3p
- hsa-let-7b-5p
- hsa-miR-29c-3p
- hsa-miR-376a-3p
- hsa-miR-99a-5p
- hsa-miR-425-5p
- hsa-let-7c-5p
- hsa-miR-296-3p
- hsa-miR-130b-3p
- hsa-miR-18a-5p
- hsa-miR-192-5p
- hsa-let-7d-5p
- hsa-miR-331-3p
- hsa-miR-128-3p
- hsa-miR-29a-3p
- hsa-miR-519a-3p

microRNA set: GO0016442 rna induced silencing complex
